Gene class: Cell line expression cluster 41: Non-specific - Nucleosome assembly
Species: Homo sapiens
Database: Human Protein Atlas

Genes (70):
H2AC8, H4C5, H2BC9, H4C9, H2AC21, RNF212B, H3C3, H3C12, H3C11, H4C15, H4C14, H2AC14, H2BC6, H3C8, H2BC8, H2AC6, H4C1, H2BC17, H4C16, H4C4, H1-2, H2AC12, H2BC7, H2AC15, ZNF354B,
H4C8, H1-5, H3C2, H2AC11, H4C12, H2BC13, ENSG00000282988, H3C6, H2AC20, PTCH2, H2AC19, H2AC4, H4C13, H2AC16, WDR74, H2BC15, H2BC5, H2BC4, H2BC12, H3C15, LENG9, H1-3, H2AC17, H3C10, H3C4,
H2BC21, TRAPPC6A, H3C13, H2BC11, H2BC18, H2BC10, H2AC7, OR2B6, H2BC14, H4C3, H2AC13, H3C1, H1-4, H3C7, PRH1, RIMBP3B, H3C14, H4C2, H4C6, H2BC3
